microRNA: gga-miR-301b-5p
Species: Gallus gallus
Database: miRDB v6.0
Method: targets predicted by MirTarget, scored from 50 to 100; a score above 80 is most likely real

Predicted targets, score 80 to 90 (40):
ADA, ALOX5, ARAP3, ARVCF, CCNT2, CD109, CEP83, COMMD10, DIEXF, DUOXA2, EGLN1, FAM120C, FBLN2, FYN, GAREM1, GPR12, HSPB11, IQCE, IRF1, ITPR3, KTN1, LCA5, LOC415312, MAL, MAP2K4,
MYDGF, NMUR2, NRG4, RAB1B, RBM38, RDH10, RXYLT1, SGMS1, SMIM14, TMX4, TNFRSF9, TPBG, TRABD2B, TRAF3, TXK

Predicted targets, score 90 to 100 (12):
SLC35A5, RRAS, TLR16, SLC44A1, DPH3P1, HACD2, ZFYVE26, ATRX, CLTA, TLN2, NRXN1, SLC9A3

Transcript models since retired from RefSeq, score 80 or more (12):
XM_015278017, XM_015286389, XM_015280671, XM_015275169, XM_015275164, XM_015292337, XM_015275161, XM_015275168, XM_015278020, XM_015294014, XM_015274672, XM_015275159
